Alpha-Thalassemia-2, Nondeletional
Homo sapiens, Rat Genome Database disease ontology annotations

A disorder characterized by reduced synthesis of the alpha chains of hemoglobin, caused not by genetic deletions, but other types of alpha hemoglobin mutations.

Identifier: DOID:9003343
Synonyms: Hemoglobin H Disease, Nondeletional
Parent terms: is a Alpha-Thalassemia 2
Evidence codes: IAGP association of genotype and phenotype

Genes annotated directly (1):
- HBA2 (hemoglobin subunit alpha 2): IAGP from ClinVar PMID:11410420; IAGP from ClinVar PMID:15921163
